PMC8563320-noab102 Suppl Supplementary Table S2.Xlsx-Top 30 Common DEG-T-PIT Lineage IRF6
Homo sapiens, Enrichr library Rummagene transcription factors

Study: PMC8563320
Set type: gene sets mined from supplementary tables of open-access papers
Resource: https://rummagene.com/

Genes (30):
- AGMO (alkylglycerol monooxygenase)
- ANGPTL7 (angiopoietin like 7)
- CALB1 (calbindin 1)
- CLU (clusterin)
- COL11A1 (collagen type XI alpha 1 chain)
- CXCL13 (C-X-C motif chemokine ligand 13)
- DMRTA2 (DMRT like family A2)
- EBF1 (EBF transcription factor 1)
- GRIK1 (glutamate ionotropic receptor kainate type subunit 1)
- GZMK (granzyme K)
- H2AC25 (H2A clustered histone 25)
- ID4 (inhibitor of DNA binding 4)
- IER2 (immediate early response 2)
- KCNH6 (potassium voltage-gated channel subfamily H member 6)
- KLHDC8A (kelch domain containing 8A)
- MYBPHL (myosin binding protein H like)
- NEFL (neurofilament light chain)
- NEUROD1 (neuronal differentiation 1)
- NNAT (neuronatin)
- PCDH9 (protocadherin 9)
- PCP4L1 (Purkinje cell protein 4 like 1)
- PON3 (paraoxonase 3)
- PRR15L (proline rich 15 like)
- PTH (parathyroid hormone)
- RASSF6 (Ras association domain family member 6)
- SAA1 (serum amyloid A1)
- SAA2 (serum amyloid A2)
- SERTM1 (serine rich and transmembrane domain containing 1)
- SSTR1 (somatostatin receptor 1)
- UACA (uveal autoantigen with coiled-coil domains and ankyrin repeats)
